mesoderm development
Homo sapiens, Harmonizome dataset GO Biological Process Annotations 2023

The process whose specific outcome is the progression of the mesoderm over time, from its formation to the mature structure. The mesoderm is the middle germ layer that develops into muscle, bone, cartilage, blood and connective tissue. (Gene Ontology, GO_0007498)

Link: http://amigo.geneontology.org/amigo/term/GO_0007498
Set type: biological process
Association: gene-biological process associations from curated gene annotations
Measurement: association by literature curation

Genes (20):
IKZF3, TCF15, BMX, IKZF1, MEST, HES7, MESD, MESP1, TBX6, SECTM1, GDF11, HCK, JAK2, BTK, TIE1, TBX1, FOXC2, VEGFA, TBXT, TBX3
